GO term: postsynaptic density organization
Species: Drosophila melanogaster
Database: Gene Ontology annotations
Description: A process that results in the assembly, arrangement of constituent parts, or disassembly of a postsynaptic density, a region that lies adjacent to the cytoplasmic face of the postsynaptic membrane at excitatory synapse.
Identifier: GO:0097106
Synonyms: post synaptic density organization; post-synaptic density organization; postsynaptic density organisation; PSD organization
Parent terms: is a postsynaptic specialization organization
Child terms with annotated genes: postsynaptic density assembly (2)
Aspect: biological process
Evidence codes: IMP mutant phenotype

Genes annotated directly (1):
- Neto (Neuropilin and tolloid-like): involved in, IMP PMID:22499592; IMP PMID:25905467

Further genes annotated to more specific terms (2):
Prosap, Nrx-1
